lc90
Homo sapiens, Enrichr library Jensen TISSUES

Set type: genes or proteins expressed in a tissue or cell type
Resource: http://tissues.jensenlab.org/

Genes (9):
FEZF1, MYL9, ALDH3A1, MRS2, KDELR1, PNRC1, PECR, TPRG1L, LRRC4C
